T3 rib
Mus musculus, Alliance of Genome Resources curated wild-type expression

Identifier: EMAPA:19531
Parent terms: is a rib
Aspect: anatomical structure

Genes expressed here (1):
- Zfp354c (zinc finger protein 354C): (TS24, immunohistochemistry) PMID:12070276
